Organism: Saccharomyces cerevisiae S288C
Source: Alliance of Genome Resources disease annotations
Evidence codes: IEA electronic annotation; ISS sequence or structural similarity

Associated genes (2):
- PCT1 (choline-phosphate cytidylyltransferase): implicated via orthology, IEA based on PCYT1A (Hsa)
- SEI1 (seipin): implicated, ISS based on BSCL2 (Hsa) PMID:18093937; ISS based on BSCL2 (Hsa) PMID:18250201; ISS based on BSCL2 (Hsa) PMID:24434579

Further genes annotated to more specific terms (2):
- SLC1 (1-acylglycerol-3-phosphate O-acyltransferase SLC1)
- TYE7 (Tye7p)

Disease: congenital generalized lipodystrophy
A lipodystrophy that is characterized by extreme scarcity of subcutaneous fat, muscular hypertrophy, fatty liver, hypertriglyceremia and metabolic complications including insulin resistance.
Identifier: DOID:0050585
Synonyms: Berardinelli Seip congenital lipodystrophy; Berardinelli Seip syndrome; Berardinelli syndrome; Brunzell syndrome; Brunzell syndrome (with bone cysts); congenital generalized lipodystrophies
Parent terms: is a autosomal recessive disease; is a physical disorder; is a complete generalized lipodystrophy
Child terms with annotated genes: congenital generalized lipodystrophy type 1 (1); congenital generalized lipodystrophy type 2 (2)
